Organism: Gallus gallus
Source: Gene Ontology annotations
Aspect: biological process
Evidence codes: IBA biological aspect of ancestor; IEA electronic annotation; ISS sequence or structural similarity

Genes annotated directly (5):
- A0A8V0XUV6: involved in, IBA; IEA
- DCLRE1B (DNA cross-link repair 1B): involved in, IEA; ISS
- NBN (nibrin): involved in, IEA; ISS
- TERF2 (telomeric repeat binding factor 2): involved in, IEA; IBA
- TERF2IP (TERF2 interacting protein): involved in, IBA

Shown not to apply (1):
- TERF2IP : involved in, ISS

GO term: protection from non-homologous end joining at telomere
A process that prevents non-homologous end joining at telomere, thereby ensuring that telomeres do not fuse.
Identifier: GO:0031848
Synonyms: protection from NHEJ-mediated telomere fusion
Parent terms: is a telomere maintenance in response to DNA damage; part of telomere capping
